Organism: Homo sapiens
Source: Enrichr library Rare Diseases AutoRIF ARCHS4 Predictions
Set type: genes associated with a disease
Resource: https://amp.pharm.mssm.edu/geneshot/

Genes (200):
PCK1, ITIH1, CFHR4, AMBP, SDS, ADH1A, UGT1A3, SERPINA7, HGD, CFHR3, TMPRSS6, DMGDH, SLC2A2, TFR2, VTN, AFM, EPHX1, HPR, GYS2, GLYCTK, SLC38A3, SLC22A1, CFB, HNF4A, KNG1,
ARG1, TDO2, CYP2C8, FGL1, ORM2, F2, MTND4P20, UROC1, MASP2, MLXIPL, C9, C4B_2, C1R, ACOT12, CFHR1, PON1, PROC, APOC4-APOC2, CYP4A11, MAT1A, HPD, PRODH2, ALB, MST1P2, ADH6,
ABCG5, CFH, SERPINA4, HPX, FGG, APOC2, F7, GJB1, F11, CFHR2, SARDH, RP5-966M1.6, BHMT2, SEC16B, ADH4, SERPINA11, CFHR5, ADH1B, ACOX2, CYP2C9, HRG, C2, SERPING1, RP4-608O15.3, SLC25A47,
ABCB11, SLC22A10, HSD17B6, NAT2, F13B, CYP2E1, PGLYRP2, APCS, A2M, FGB, SERPIND1, CP, ABCB4, ADH1C, GLYAT, FMO3, C1S, SAA4, ACSM2B, A1BG, HAO1, C6, HGFAC, PAH, HYAL1,
UGT2B7, SLC39A14, APOC1, ABCG8, SERPINA1, OTC, H6PD, PLGLB2, GLYATL1, INHBC, FMO5, PIPOX, GCKR, HAO2, OIT3, TAT, ANG, ANGPTL3, C4B, PLG, A1CF, ALDH4A1, FGA, APOC3, FCN2,
SLC13A5, SERPINA10, APOA5, ORM1, CPB2, ITIH2, APOF, ACSM2A, C8B, NR1H4, APOH, AKR1C4, F9, CES1, F5, UGT2B4, ABCC6, ITIH3, ACSM5, HABP2, BAAT, CFI, FTCD, UGT1A4, MST1,
UGT1A1, LRG1, AGT, AGXT2, GBP7, CYP4F2, ASGR1, SERPINF1, SLC28A1, G6PC1, CYP8B1, RARRES2, C5, RBP5, SLCO1B1, CYP4A22, CYP2D6, SERPINF2, CYP2C18, SELENOP, BHMT, AMDHD1, F12, C4A, MBL2,
SERPINC1, RGN, ASGR2, OAF, UGT2B10, C8A, HP, TF, DPYS, C1RL, SLC22A7, LPA, AOX1, GNMT, EHHADH, SERPINA3, C4BPA, CYP2A6, NR1I2, C3, CYP2B6, HPN, ITIH4, C3P1, AGXT

Gene list: Malpuech facial clefting syndrome
